MAP4K2
Homo sapiens, miEAA, miRTarBase mature

microRNAs (46):
- hsa-miR-1-3p
- hsa-miR-122-5p
- hsa-miR-1303
- hsa-miR-145-5p
- hsa-miR-15a-5p
- hsa-miR-15b-5p
- hsa-miR-16-5p
- hsa-miR-193b-5p
- hsa-miR-195-5p
- hsa-miR-197-3p
- hsa-miR-2054
- hsa-miR-3135b
- hsa-miR-3187-3p
- hsa-miR-33a-3p
- hsa-miR-3622b-5p
- hsa-miR-3652
- hsa-miR-3663-5p
- hsa-miR-411-5p
- hsa-miR-424-5p
- hsa-miR-4430
- hsa-miR-4435
- hsa-miR-4524a-5p
- hsa-miR-4524b-5p
- hsa-miR-4701-5p
- hsa-miR-4716-5p
- hsa-miR-4732-3p
- hsa-miR-4755-3p
- hsa-miR-4781-3p
- hsa-miR-483-5p
- hsa-miR-497-5p
- hsa-miR-5000-5p
- hsa-miR-503-5p
- hsa-miR-504-3p
- hsa-miR-548s
- hsa-miR-5693
- hsa-miR-5698
- hsa-miR-588
- hsa-miR-6131
- hsa-miR-633
- hsa-miR-645
- hsa-miR-646
- hsa-miR-6499-3p
- hsa-miR-6760-3p
- hsa-miR-6838-5p
- hsa-miR-6843-3p
- hsa-miR-6848-3p
